ARL10 (Homo sapiens): relations recorded in curated interaction databases

ARL10 interacts with ABCD3 (BioGRID) [PMID 35844135]; ACACA (BioGRID) [PMID 35844135]; ACACB (BioGRID) [PMID 35844135]; ACBD5 (BioGRID) [PMID 35844135]; AKAP1 (BioGRID) [PMID 35844135]; ALDH18A1 (BioGRID) [PMID 35844135]; ARL4C (IntAct/BioGRID) [PMID 28514442, 33961781]; ARMCX3 (BioGRID) [PMID 35844135]; ATP5F1A (BioGRID) [PMID 35844135]; BAX (BioGRID) [PMID 35844135]; BIRC6 (BioGRID) [PMID 35844135]; BLTP3A (BioGRID) [PMID 35844135]; C11orf87 (BioGRID) [PMID 33961781]; C1orf35 (BioGRID) [PMID 35844135]; C5AR1 (BioGRID) [PMID 33961781]; CACNG4 (IntAct/BioGRID) [PMID 26186194, 28514442, 33961781]; CAND1 (BioGRID) [PMID 35844135]; CC2D1A (BioGRID) [PMID 35844135]; CCDC30 (BioGRID) [PMID 35844135]; CCT3 (BioGRID) [PMID 35844135]; CCT4 (BioGRID) [PMID 35844135]; CD226 (BioGRID) [PMID 33961781]; CD5 (BioGRID) [PMID 35844135]; CENPA (IntAct/BioGRID) [PMID 28514442, 33961781]; CEP131 (BioGRID) [PMID 35844135].
ARL10 interacts with CEP350 (BioGRID) [PMID 35844135]; CHRM3 (IntAct/BioGRID) [PMID 28514442]; CHRM4 (IntAct/BioGRID) [PMID 28514442]; CHRM5 (BioGRID) [PMID 33961781]; CHST7 (BioGRID) [PMID 33961781]; CHST8 (IntAct/BioGRID) [PMID 26186194, 28514442, 33961781]; CLASP2 (BioGRID) [PMID 35844135]; CYBB (BioGRID) [PMID 33961781]; DCST1 (BioGRID) [PMID 33961781]; DENND6A (BioGRID) [PMID 35844135]; DHCR7 (BioGRID) [PMID 35844135]; DHX9 (BioGRID) [PMID 35844135]; DNM1L (BioGRID) [PMID 35844135]; DRD4 (BioGRID) [PMID 33961781]; DUSP9 (BioGRID) [PMID 27432908, 28675297]; DYNC1LI2 (BioGRID) [PMID 35844135]; EEF2 (BioGRID) [PMID 35844135]; EIF4G3 (BioGRID) [PMID 35844135]; EMD (BioGRID) [PMID 35844135]; ERLIN2 (BioGRID) [PMID 35844135]; EXD2 (BioGRID) [PMID 35844135]; FAF2 (BioGRID) [PMID 35844135]; FAM91A1 (BioGRID) [PMID 35844135]; FKBP8 (BioGRID) [PMID 35844135]; GCN1 (BioGRID) [PMID 35844135].
ARL10 interacts with GLI3 (BioGRID) [PMID 35844135]; GOLGA3 (BioGRID) [PMID 35844135]; GP5 (BioGRID) [PMID 33961781]; H1-4 (BioGRID) [PMID 35844135]; HCRTR2 (BioGRID) [PMID 33961781]; HEY2 (IntAct/BioGRID) [PMID 26186194, 28514442, 33961781]; HEYL (IntAct/BioGRID) [PMID 26186194, 28514442, 33961781]; HK1 (BioGRID) [PMID 35844135]; HRNR (BioGRID) [PMID 35844135]; HSCB (IntAct/BioGRID) [PMID 28380382]; HSP90AA1 (BioGRID) [PMID 35844135]; HSPE1 (BioGRID) [PMID 35844135]; HTR2C (IntAct/BioGRID) [PMID 28514442, 33961781]; IARS2 (BioGRID) [PMID 35844135]; IGF2BP1 (BioGRID) [PMID 35844135]; IGF2BP3 (BioGRID) [PMID 35844135]; IL2RA (BioGRID) [PMID 33961781]; IPPK (IntAct/BioGRID) [PMID 28514442, 33961781]; IQCE (BioGRID) [PMID 35844135]; KBTBD11 (BioGRID) [PMID 35844135]; KBTBD2 (BioGRID) [PMID 35844135]; KCNJ10 (BioGRID) [PMID 33961781]; KDM3B (BioGRID) [PMID 35844135]; KIAA0319L (BioGRID) [PMID 35844135]; KIAA1671 (BioGRID) [PMID 35844135].
ARL10 interacts with KIF1B (BioGRID) [PMID 35844135]; KRT1 (BioGRID) [PMID 35844135]; KRT10 (BioGRID) [PMID 35844135]; KRT14 (BioGRID) [PMID 35844135]; KRT17 (BioGRID) [PMID 35844135]; KRT9 (BioGRID) [PMID 35844135]; LAMP3 (IntAct/BioGRID) [PMID 28514442]; LBR (BioGRID) [PMID 35844135]; LDHA (BioGRID) [PMID 35844135]; LEMD3 (BioGRID) [PMID 35844135]; LPAR1 (IntAct/BioGRID) [PMID 28514442]; LRBA (BioGRID) [PMID 35844135]; LSG1 (BioGRID) [PMID 35844135]; MAGED2 (BioGRID) [PMID 35844135]; MAML1 (BioGRID) [PMID 35844135]; MAP7D3 (BioGRID) [PMID 35844135]; MAS1 (IntAct/BioGRID) [PMID 28514442, 33961781]; MAVS (BioGRID) [PMID 35844135]; MCCC1 (BioGRID) [PMID 35844135]; MCM10 (BioGRID) [PMID 35844135]; MCM7 (BioGRID) [PMID 35844135]; MFF (BioGRID) [PMID 35844135]; MICU1 (IntAct/BioGRID) [PMID 28514442, 33961781]; MIEF1 (BioGRID) [PMID 35844135]; MKS1 (BioGRID) [PMID 35844135].
ARL10 interacts with MLNR (BioGRID) [PMID 33961781]; MPHOSPH9 (BioGRID) [PMID 35844135]; MTFR1 (BioGRID) [PMID 35844135]; NCBP2AS2 (BioGRID) [PMID 35844135]; NELFB (BioGRID) [PMID 35844135]; NF2 (BioGRID) [PMID 35844135]; NR2E1 (IntAct/BioGRID) [PMID 26186194, 28514442, 33961781]; NTSR1 (BioGRID) [PMID 33961781]; NUP155 (BioGRID) [PMID 35844135]; OCIAD1 (BioGRID) [PMID 35844135]; P2RX1 (IntAct/BioGRID) [PMID 28514442, 33961781]; P2RY12 (IntAct/BioGRID) [PMID 26186194, 28514442]; PARD6B (IntAct/BioGRID) [PMID 26186194, 28514442, 33961781]; PC (BioGRID) [PMID 35844135]; PCCA (BioGRID) [PMID 35844135]; PCCB (BioGRID) [PMID 35844135]; PCNA (BioGRID) [PMID 35844135]; PDE3A (BioGRID) [PMID 33961781]; PEX14 (BioGRID) [PMID 35844135]; PHB1 (BioGRID) [PMID 35844135]; PKN1 (BioGRID) [PMID 35844135]; PLD6 (BioGRID) [PMID 35007762]; PPFIBP1 (BioGRID) [PMID 35844135]; PPIA (BioGRID) [PMID 35844135]; PRKDC (BioGRID) [PMID 35844135].
ARL10 interacts with PRR11 (BioGRID) [PMID 35844135]; PTGER3 (IntAct/BioGRID) [PMID 26186194, 28514442, 33961781]; PTPN1 (BioGRID) [PMID 35844135]; RACK1 (BioGRID) [PMID 35844135]; RNF121 (BioGRID) [PMID 35844135]; RNGTT (BioGRID) [PMID 35844135]; RPL10 (BioGRID) [PMID 35844135]; RPL15 (BioGRID) [PMID 35844135]; RPL17 (BioGRID) [PMID 35844135]; RPL24 (BioGRID) [PMID 35844135]; RPL3 (BioGRID) [PMID 35844135]; RPL31 (BioGRID) [PMID 35844135]; RPL7 (BioGRID) [PMID 35844135]; RPL9 (BioGRID) [PMID 35844135]; RPL9P7 (BioGRID) [PMID 35844135]; RPL9P8 (BioGRID) [PMID 35844135]; RPS27A (BioGRID) [PMID 35844135]; RPS28 (BioGRID) [PMID 35844135]; RPS3 (BioGRID) [PMID 35844135]; RPS3A (BioGRID) [PMID 35844135]; RPS5 (BioGRID) [PMID 35844135]; RPS6 (BioGRID) [PMID 35844135]; S1PR1 (IntAct/BioGRID) [PMID 28514442]; SCLT1 (BioGRID) [PMID 35844135]; SEC22B (BioGRID) [PMID 35844135].
ARL10 interacts with SENP3 (BioGRID) [PMID 35844135]; SHROOM3 (BioGRID) [PMID 35844135]; SLC22A4 (BioGRID) [PMID 33961781]; SLC30A1 (BioGRID) [PMID 35844135]; SLC39A5 (IntAct/BioGRID) [PMID 28514442]; SMCR8 (BioGRID) [PMID 35844135]; SNAP29 (BioGRID) [PMID 35844135]; SNAP47 (BioGRID) [PMID 35844135]; SPAG9 (BioGRID) [PMID 35844135]; SPATA2 (BioGRID) [PMID 35844135]; SPATA7 (BioGRID) [PMID 35844135]; SRP68 (BioGRID) [PMID 35844135]; SRRM1 (BioGRID) [PMID 35844135]; STX5 (BioGRID) [PMID 35844135]; SURF6 (BioGRID) [PMID 35844135]; SYTL4 (BioGRID) [PMID 35844135]; TACC1 (BioGRID) [PMID 35844135]; TACR3 (BioGRID) [PMID 33961781]; TARS1 (BioGRID) [PMID 35844135]; TEX9 (BioGRID) [PMID 35844135]; THADA (BioGRID) [PMID 35844135]; TMEM63A (IntAct/BioGRID) [PMID 28514442, 33961781]; TNFSF12 (BioGRID) [PMID 33961781]; TOMM22 (BioGRID) [PMID 35844135]; TPI1 (BioGRID) [PMID 35844135].
ARL10 interacts with UBXN4 (BioGRID) [PMID 35844135]; UGDH (BioGRID) [PMID 35844135]; UGT1A5 (BioGRID) [PMID 33961781]; UGT1A7 (BioGRID) [PMID 33961781]; VIPAS39 (BioGRID) [PMID 35844135]; VPS13C (BioGRID) [PMID 35844135]; VPS52 (BioGRID) [PMID 35844135]; VTI1B (IntAct/BioGRID) [PMID 26186194, 28514442, 33961781]; WDR11 (BioGRID) [PMID 35844135]; WDR41 (BioGRID) [PMID 35844135]; XRN1 (BioGRID) [PMID 35844135]; YKT6 (BioGRID) [PMID 35844135]; ZC3HAV1 (BioGRID) [PMID 35844135].